Organism: Homo sapiens
Source: Enrichr library Rummagene transcription factors
Set type: gene sets mined from supplementary tables of open-access papers
Resource: https://rummagene.com/

Genes (40):
- ACAT1 (acetyl-CoA acetyltransferase 1)
- ACOT9 (acyl-CoA thioesterase 9)
- ARID5A (AT-rich interaction domain 5A)
- AUP1 (AUP1 lipid droplet regulating VLDL assembly factor)
- BBX (BBX high mobility group box domain containing)
- BICD2 (BICD cargo adaptor 2)
- CCDC93 (CCC complex scaffolding subunit CCDC93)
- CDAN1 (codanin 1)
- DCAF13 (DDB1 and CUL4 associated factor 13)
- DCTN1 (dynactin subunit 1)
- EIF4A2 (eukaryotic translation initiation factor 4A2)
- F11R (F11 receptor)
- GALNT1 (polypeptide N-acetylgalactosaminyltransferase 1)
- GLRX2 (glutaredoxin 2)
- GTF2H5 (general transcription factor IIH subunit 5)
- H1-10 (H1.10 linker histone)
- KCNAB2 (potassium voltage-gated channel subfamily A regulatory beta subunit 2)
- LIMA1 (LIM domain and actin binding 1)
- LONRF3 (LON peptidase N-terminal domain and ring finger 3)
- MCM3AP (minichromosome maintenance complex component 3 associated protein)
- MRPL46 (mitochondrial ribosomal protein L46)
- MXD4 (MAX dimerization protein 4)
- NETO2 (neuropilin and tolloid like 2)
- NFIB (nuclear factor I B)
- NR5A2 (nuclear receptor subfamily 5 group A member 2)
- NUP160 (nucleoporin 160)
- OSBP (oxysterol binding protein)
- PER1 (period circadian regulator 1)
- PPP2R2A (protein phosphatase 2 regulatory subunit Balpha)
- RECQL5 (RecQ like helicase 5)
- SGTA (small glutamine rich tetratricopeptide repeat co-chaperone alpha)
- SLC16A14 (solute carrier family 16 member 14)
- SLC5A11 (solute carrier family 5 member 11)
- SMARCA5 (SNF2 related chromatin remodeling ATPase 5)
- STX6 (syntaxin 6)
- TIMP3 (TIMP metallopeptidase inhibitor 3)
- TLCD3A (TLC domain containing 3A)
- UBN1 (ubinuclein 1)
- ZNF512 (zinc finger protein 512)
- ZZZ3 (zinc finger ZZ-type containing 3)

Gene list: PMC4523944-DataSheet1.PDF-25-NFAT5 NFAT5
Study: PMC4523944
